Organism: Homo sapiens
Source: DIANA-TarBase v9 (part 2 of 2)

Targets supported by HITS-CLIP, qCLASH, continued:
- ZNF107 (zinc finger protein 107)
- MAP2K4 (mitogen-activated protein kinase kinase 4)
- TMEM178B (transmembrane protein 178B)
- AAGAB (alpha and gamma adaptin binding protein)
- CAMK2N1 (calcium/calmodulin dependent protein kinase II inhibitor 1)
- YBX3 (Y-box binding protein 3)

Targets supported by Luciferase Reporter Assay (1):
ZEB1

Targets supported by Luciferase Reporter Assay, Western Blot, qPCR (1):
SCARB1

Targets supported by PAR-CLIP (2284):
PSMA4, GEMIN5, TBC1D10B, FARSB, ENTR1, KIAA1958, ENSA, APOLD1, TTLL12, PITX1, C5, LSM4, BCL7C, ZC3H13, NFIC, RBAK, RAB5B, DDX23, CDON, IWS1, POLR2L, IGFBP2, LUC7L2, CDC25A, PRMT5,
MGST1, UBE2Z, CENPO, DPH1, OPRM1, GCAT, NLRX1, CMTM4, YARS1, LRIG3, MRPL58, SDF2, POLRMT, PNPO, NHLH2, PAFAH1B2, ARAP3, STIM1, MAP4K4, HEG1, CXCR4, ERGIC1, ADGRE5, PPP1R15B, SSR1,
ELMO2, FBRSL1, CCND1, MRPS7, IST1, ELK1, ARHGEF39, RRP12, SLC39A3, CDCP1, CC2D2A, SMS, CTNNA1, ZBED5, GSKIP, MRPS26, NFATC2IP, HDAC8, ACTR2, PCM1, MUC5B, DNAJC14, XBP1, NSFL1C, SACK1D,
CAD, FANCD2, TMPO, HTT, MRPL11, ADD2, VPS13B, ZCCHC9, ECHS1, DPH5, ARHGEF11, OAS3, SIX5, MMP14, IRS2, LAMB2, WAPL, GEMIN7, KIF13A, DNAJC16, CACNB2, WDR74, DDRGK1, PPP1R13L, ENSG00000262660,
ITPR3, DDA1, FKBP4, ZNF362, NR5A2, CNKSR3, RPL23A, TMEM259, JUP, TCOF1, IMPA2, CCDC117, CALM1, RUNX1, SMCO4, AR, ANXA1, NRIP1, BRPF1, ZNF503, LOXL4, ANKRD11, MADD, LMNB1, DLGAP4,
LIMA1, SLCO4A1, ADD3, BACH1, TONSL, ATF7-NPFF, MAVS, MCAT, PLCD3, AGO3, RBM4B, PRMT6, TNKS2, UBR4, WARS2, TRPM7, GTPBP1, TCF3, SYAP1, PIN1, DCBLD2, RPTOR, ACSL4, COPRS, KIF22,
ZUP1, B3GNT5, SENP5, NCKAP5L, MRTFA, DDX54, CDK1, SACK1H, NAT14, INIP, COL18A1, TM9SF4, USP38, OSBPL8, PDCD7, RPL27A, TRIB1, SCRIB, MED24, SCAF8, WEE1, BRD4, RPL24, FNBP4, C15orf40,
SRSF1, KCNC3, RAB24, CAPZA1, RAB27A, UBA2, TAF1, FAM117A, EIF3G, S100A10, DNAH11, RBM10, CAPN2, MAPK1, HMOX2, CLN8, CISH, TMEM219, CDK17, TP53I3, ATG16L1, SAMD4B, IGF2BP2, CNST, ADCY3,
RPL26, PGD, SPHKAP, CIAO2B, GAREM2, H2AZ1, PTPN3, SART1, ASPM, KREMEN1, PRPSAP1, MECP2, TUBA1C, ZMAT3, TMEM168, MAPKAPK2, PAK6, TNNT1, TRMT10C, SLC41A1, TESK1, SMAD5, TXNDC15, SLX4, NUCLEOLIN,
CCT3, NDUFV3, GIPC1, AOC3, MED28, ANKRD40, PSME3, NFE2L2, STIP1, PTOV1, ATF6, PSIP1, TPI1, SREK1, CLTB, PHRF1, CNIH4, ALMS1, ZNF574, B4GALT3, C1GALT1, FBXO42, NFKB1, NDUFB10, CFL1,
PDPR, MIDEAS, PLEKHH3, KRI1, ANAPC5, POLR1A, SLC7A5, SREBF2, FBXL8, UBC, ITPRIPL1, LRRC41, PYGO2, NDC1, IRAK1, RUSF1, CNNM4, RDH10, KITLG, RGS3, NACA, UAP1L1, PTPRS, SRPRA, KDELR2,
KLC1, NCBP3, TULP4, ADORA1, OAZ1, N4BP2L1, CMC4, GABRB1, MARCHF5, MAPKBP1, RBM3, CHRD, KDM6B, SCNM1, TMEM203, DDI2, SFXN1, ZDHHC6, RNGTT, RPL4, AP2S1, TRAM2, PDAP1, CDKN2D, RPF2,
SCAF11, PODXL2, WDR45, ZFP91, MRPL52, TXNDC12, DAZAP1, NUMA1, THRAP3, RBMS2, DDX59, TACO1, SLC50A1, KIN, DGCR2, ETNK2, BIN1, TGIF1, GOLGA7, RPS15A, SACK1A, SYT7, ELK4, ADGRA3, ZC3H14,
CMTR1, PPP2R3A, ERRFI1, UBE2T, RUVBL1, UCK1, MED22, IRF1, SLC3A2, TAP2, ZNF469, FBN2, RPS6KC1, INTS1, AQR, BLTP3B, CTSD, LRRFIP2, TBC1D24, FKBP8, MIA2, VASP, XPO6, ENSG00000264668, RPA1,
INCENP, KATNAL1, RAD1, MEX3C, HIVEP1, BASP1, QPCT, EPHA2, MS4A15, ARHGEF25, ITGB3, BTBD7, AKIRIN1, XRN1, LIG3, DDX52, SRGAP1, STK35, BSDC1, ZNF800, ZNF516, LYRM2, DIAPH1, DCAF4, GPN2,
INPP5E, SUZ12, TOR1AIP1, NCOR1, RPL8, MARS1, GTF2E1, PRELID1, RAD23A, TRIM28, TOMM20, BLOC1S4, LRFN4, BCL9L, GCLC, YRDC, FAM161B, CNP, SRRM2, PON2, IRF2BPL, BRI3BP, TTC39C, ZNF543, ARF5,
PRKAG1, RABEPK, PHF5A, LAMB3, USP21, VHL, SLC6A6, ZDHHC5, ABL1, FUT2, TLE3, IER2, DGUOK, SEPTIN7, EIF3H, DDX41, STT3B, P3H2, KIF1C, ATG4C, HP1BP3, NFIX, EXT1, KIAA1671, MLLT10,
NUP153, XPO1, RXRA, AP2M1, BYSL, AK4, RALGPS2, SNX12, RNF167, KDF1, TAF9, EPS15, GPT2, GTF2F1, STXBP2, EFNA3, LDLRAD3, SH3BP2, UBE2R2, BBC3, MYO5B, DUS3L, CDC6, GPS2, RNF44,
CSPG4, RPF1, PPIF, APEH, PROSER1, AP1S3, ENSG00000260272, RAB1B, TRADD, TRMT6, LAMTOR4, CEP170B, B4GALT1, H2AC13, KCTD13, EEF2, MRPS14, C18orf54, PPARA, METTL13, H2AC6, EMG1, CCAR1, SH3RF2, KLHL28,
AZIN1, SEPTIN9, TMEM184A, VKORC1L1, CCNT2, CEP350, ARRB2, RPS6, ZDHHC7, NRDC, C9orf78, PLCB3, MYH3, GGA1, IRF2BP1, TMEM38B, CEP131, CSNK1D, LZIC, DHRS2, MECR, KMT2E, SRSF10, MROH6, RAB6B,
SLC35B2, NAV1, DCTD, VANGL1, CDC7, TAB2, PPP1R12A, SLC25A3, NFYA, MAZ, CLIC5, CCNF, B3GNT9, ZNF217, SACK1G, TMEM129, WNT7B, DCAF5, SLC16A1, COQ9, ITM2B, TRUB2, COX15, AKT1S1, MEN1,
THAP7, RAD18, GPR107, APLP2, HOMER3, CASP8AP2, RAB18, CDC42EP4, SEC61A1, ITGB1, MAPKAPK3, PFN1, N4BP1, MARCHF6, PCDH1, TFAP4, ENOX1, SLC20A2, H4C14, IGSF8, RNF111, AMER1, TSC22D1, CTR9, MFAP1,
EIF5A, DDIAS, PTMS, SNX27, PCGF2, SMARCE1, CCSAP, TRAF7, CIAO2A, STK38, OGFOD3, IDH3A, PPP1R9A, SLC35A4, H1-2, NUP155, MCM2, BRI3, LRRC8A, UBR3, AGRN, CALM2, NOP14, CDK16, CDSN,
PSMB4, LSR, MARF1, PSMD11, THOC5, NDUFV2, SUGT1, DENND4A, GATAD2A, RPP40, DPP9, KHDRBS1, ENSG00000270299, CDC42EP1, E2F8, PSMB10, ADAMTS5, ITGB5, PAXIP1, NTSR1, KLF11, PLEKHA4, KAT6A, MARVELD2, PDGFA,
TCEAL9, BRAP, PLXNB2, PCK2, HELB, FBXL18, PRDX1, ZBTB11, AAR2, SLC39A8, DVL3, ITPK1, SNX6, KLF13, ARMC5, PRCC, ENTPD6, PPM1B, DPY19L4, FANCE, CLIP3, ENO1, RBM25, MLXIP, HPS6,
TCF20, LLPH, NKIRAS2, MINDY2, C9orf85, CHERP, APEX1, SEMA4D, EGR3, MAP7D1, ADAR, ZMYND11, IMPDH1, CHID1, ATXN7-1, ESS2, EXOC8, RGS1, HK2, LIPG, CLUH, WDR24, EIF2S3, PDLIM7, SLC35B1,
FEN1, ANXA11, C2CD5, MTMR4, REEP4, PVR, KLHL20, DBNL, ENDOD1, IGSF3, ZNF654, PDCD11, PRR12, SYMPK, PPIL4, HIC2, LARP4B, TCFL5, IRF2, ZBTB35, ATG2B, BCR, SHANK2, LTN1, GPN3,
TOE1, POLR2F, COX5B, LRR1, RHOU, TMEM127, TBXA2R, SLC27A4, SLC30A5, E2F7, SERPINB9, SCAMP1, SEC24C, ZNF195, MED17, VPS11, IGF2R, NOP53, GABARAPL1, MTMR12, NOL11, TM7SF3, IMPDH2, ATN1, CRTC2,
NCS1, PIGU, DDX27, CDS2, SPARC, APC, CUL4B, PPP1R9B, FANCG, PARP1, PASK, TMEM44, PLAU, ARFIP2, TK1, FAM13B, C1orf174, SUGP1, FAM43A, ATXN1, SEMA4B, DOK4, BLTP3A, HASPIN, EEF2KMT,
COL6A2, AP3D1, UGCG, PDCD2, UBQLN2, ETV1, SIPA1L3, GLE1, PCBP1, GRK2, PUS3, NFATC3, ACOT7, SLC25A39, MYD88, LTBR, HSPB1, PGAP6, IFFO2, APTX, RERE, GET3, SERINC1, AP3M1, CD68,
COPE, ORC5, VPS29, ATRX, SLC44A2, COG4, ELAC2, DAZAP2, GRIA4, SKA2, ZNF771, GORASP2, CDK3, COL6A1, TIMP1, GSR, RAP1GDS1, TOM1L1, RIOK2, GFOD1, VKORC1, PPP2R2C, CDX1, NFE2L1, CUL1,
WDR18, SURF6, TERF2, HAUS2, SYDE2, RBM15, PPP2R1B, ALKBH5, TLL2, SND1, GYS1, FLNC, PDE8B, CHKA, PPP1R14B, TACC1, SLK, BIRC5, CCDC150, DTD1, DIAPH3, COPS5, CENPF, CLDND1, RPS20,
ERI2, MCAM, SESN2, CEBPB, ESRP1, NOTCH1, MYNN, SH3TC1, CFL2, STK33, ABL2, MRC2, SPTY2D1, GRINA, MRPL10, AP5Z1, RGP1, TBC1D9B, MYL6, GNAS, CLK2, CDH3, GNG5, NEU3, PRC1,
PPFIBP1, CHMP4B, FAM53C, JAGN1, CAMTA2, S100A16, DBR1, MAP1S, HAUS3, DSG2, NIBAN2, NAIF1, PPP1CA, SLC25A26, ATXN7L3, PPRC1, ZNF317, PGAM5, RUSC2, BAG4, RCN2, HSP90B1, CSNK2A1, HOXA7, ACVR1,
CHD6, GRB2, SDC3, SNX5, FAU, ZDHHC3, LGMN, MGLL, DYRK2, MYOF, PSMB3, DLG5, WSB2, POLD2, SLC11A2, NDUFB2, COL4A2, SKP2, PRAG1, LRP1, ATF6B, VCL, MDN1, SACS, NDUFS3,
RPS27A, ZNF282, DDHD1, ANO1, CMPK1, HSPA4, KPNA4, NDST1, CBX4, TCF19, MAST2, TRIM27, GSK3A, PDP1, VCP, MYH4, OTUD5, PRUNE1, PRKCH, FUCA1, PI4KA, ULK2, E2F4, DDX4, TMEM245,
TRIOBP, SLC35G1, MOB1B, MARCHF7, TPD52, ZNF710, SCARB2, GNA11, AP1G1, CHMP1B, CNOT3, C13orf46, GPR17, CYB561D1, MT-ND1, PEX14, HDGFL2, TIAL1, AKNA, CDCA5, ARFGEF2, RAB8A, TRIM25, GATA2, SOD2,
JUND, ATP8B3, PIGS, CEP162, ZNF316, PARP4, SMG7, SLC29A1, YWHAZ, ZNF211, DNAJA1, SBF1, AFF1, IGSF22, CASC3, MAEA, CWC15, EXOC5, CRAT, ZBTB7B, PES1, C8orf82, DAB2IP, TET2, POLR1F,
POMK, ZBTB48, RTRAF, DIRAS1, NHSL3, ATG9A, CCDC85C, PAIP2B, SCARA3, RPL13A, NME6, ACTR3, RTCB, EREG, UST, CIP2A, PPP1CC, HMG20B, AHNAK, IRGQ, POLR2B, U2AF2, ARMH3, DCAF10, ZDHHC23,
ASXL2, CSPG5, SNRPA, ZNF296, MYH10, ABI1, ZBTB5, GOLT1B, KANK2, EPHA1, KRABD2, WWTR1, NCBP2AS2, RPAP1, MARCHF8, KEAP1, TMEM33, FGF2, PPFIA1, MAP4, PLPBP, RABIF, CAPG, ARID1A, JMJD1C,
TTC17, PRIM1, DPM2, ORC2, CHORDC1, TMEM183A, DBP, SUGP2, ZFYVE26, MOGS, DGKQ, METTL1, NDUFB11, ZNF525, IKZF3, CPNE1, VIM, NAPA, RAP2A, NCLN, GLDC, ATXN7L3B, MFN2, NOL6, NOL9,
TTPAL, FBXO5, UBE3A, UNC5B, TMEM123, PRSS8, KDM3A, TAOK2, NRF1, PRELID3B, SCAMP3, RETREG3, UBN1, NCOR2, MRPL9, SAP18, FASTKD4, EPOP, PNPLA6, VPS37C, SMIM30, NARS1, FOSL2, ZNF133, UBAC2,
DGCR8, AP3B1, SMCR8, MEX3D, HSF1, GALK2, UBXN2B, RBSN, CAPN15, COX10, DCAF7, ACE, MBD6, GNA12, RNF31, CNDP2, SLC38A7, TM2D2, TANC2, DNAJB1, PMP22, TMSB10, RACGAP1, SPATA13, SLC4A2,
CDKN1B, CSNK1E, DPH2, ENSG00000257390, NAA20, ITGA5, STAU2, MTF1, PIK3CD, PRKCD, SAP30BP, CNOT12, IFITM3, TROAP, PITPNM1, TSPAN3, MAP3K7, COXFA4, RGS12, BRD2, DUSP3, ZNF850, DVL2, ATAT1, PA2G4,
RNF20, PLEKHA1, PIP4K2C, RHOC, MORF4L1, TOPORS, ZKSCAN5, TP53I11, HSPA1B, MID1, RCBTB1, ELAPOR1, PRKACA, ATP13A3, CALD1, ENPP2, GTF3C5, SMURF2, HNRNPM, LAMTOR1, PRRC1, RAB11FIP1, N4BP3, UBAP1, MAFB,
RAP1GAP2, VPS26A, ARHGEF10, NFKBIB, P4HB, RNF38, RRS1, SRRT, PANK2, COA7, CDKN2B, ASF1B, ITPRID2, PHF21A, RPL36, HIF1AN, MTA2, CAPZB, USP22, SLC33A1, PCOLCE, BAIAP2L1, MRPL19, H2BC15, CLINT1,
NBL1, ATP6V0A2, EHD1, LHFPL2, BAZ2A, RPL36AL, SEMA3F, FAM234A, ACADVL, LMNA, ALDH3A2, COPB1, ZKSCAN1, NUP58, MRFAP1L1, UBB, TPM2, CRK, LARGE2, FHIP1A, JUNB, GIT1, NUSAP1, NUDT15, KCNH6,
WDR45B, DHCR7, PPCDC, LTBP1, AREL1, IP6K1, NR2F6, CUX1, EEF1A2, SUB1, SUPV3L1, SRF, ZNF146, RAD54L2, SH3BP5, HNRNPUL2, NCKIPSD, CSNK1G2, EPS15L1, MRPS35, KPNA6, TASOR2, DNAJB6, AKAP12, HNRNPH1,
CDC42EP3, LCN2, ONECUT3, HACE1, MAML1, LASP1, ESYT1, INO80, SETD5, NCOA4, PTK2, CEP95, ID1, KLHL18, CACNG8, GJB6, HSPA5, SCYL2, ENTPD4, AXIN1, MED25, GRIN2D, CHAF1A, LNX2, ZBTB4,
PTPRU, MBD4, ATOSB, NUP54, MCM3, CCDC12, GNL3, MAPK7, SNRPD2, DENND11, JAG1, SRP72, TPX2, ERCC2, GSE1, CDK4, MTHFD2, TRIM26, MSANTD3, AJUBA, SERTAD2, GMFB, MOB3A, PPP2CB, AMMECR1,
CCN1, BAP1, TUBB1, TSPAN14, SLC39A10, ELAVL1, ERBB2, DNM2, UBE2Q1, DOCK1, PNMA1, XRCC5, LARP1B, MYL9, CCDC137, LSM5, ATP2A2, RBM12, DYNLL2, UBIAD1, GMPPA, CLEC16A, RCC1, CMC1, RAB6D,
PIM3, MIA3, RNASEK, CBX1, CORO2A, B3GNT2, EGR1, PLEKHM2, SLC19A1, PEX11B, UTP18, TIPIN, POLR3D, HNRNPC, WWC1, MACO1, INHBA, FBXW7, ANP32A, HERPUD2, SLC39A7, UNG, LIF, FZD5, TYW2,
IDH3G, SMNDC1, COX6B1, LRRC59, PAN2, HMMR, NLRC5, LRRC2, GEMIN4, PRCP, PRICKLE1, RNF10, TRIB3, ZBTB39, NSG2, ATP5MC3, OGDH, TSC2, TFRC, SLC25A36, AURKA, MYLIP, FOXN2, DCPH1, TMEM70,
GPS1, C2orf68, SGK1, ZNF12, UBE2O, SYVN1, CNTNAP1, GTF2E2, GRN, LATS2, RPL38, PHF2, BRD10, WTIP, PTPN21, KPNA2, PCDH7, NDUFS4, LMTK3, TICRR, CCDC174, ZNF692, COMMD2, PSMD13, MYO9B,
MTRR, OTUD4, ZNF639, ZNF202, PHF19, FBXO41, CSRNP1, EIF6, SF3A2, PLRG1, COA8, UNC13A, SCO1, GCN1, SLC25A38, RPL3, RSL1D1, FAM89A, PSMB6, NLGN2, TUT4, NHSL1, UNKL, ZC3H18, RARA,
HOXA11, DSCC1, DHX38, RNF216, AIMP1, SCAP, SORBS2, POLD1, RETREG2, CPSF7, H1-10, MAP2K7, PGRMC2, VAPB, CLU, PLD3, GPANK1, MRPL28, RABL3, ADGRL2, SHANK3, DAG1, LDLRAP1, ARHGEF2, TCTN3,
TEDC2, ASB1, SLC75A1, ZNF438, KLHL21, CAMLG, VPS37A, UTP3, STOML2, FZD1, POLD3, ZNF678, LEMD3, TMBIM6, PSMA7, RNH1, HCN3, HELLS, RPS11, ARHGAP32, ABCC10, DNAJB12, PEX1, CASD1, NUP210,
NOP16, GDI1, MIDN, MCM5, METTL16, GRIP1, ESRRA, EIF2AK2, AGAP3, SDC1, EPRS1, FKBP10, MGAT1, SIGMAR1, RPL35, ARAP1, NEK2, BCOR, CDKN1A, HAT1, PPP4C, ZNF623, LMNB2, ARL5B, KRAS,
SCAF4, TMEM115, LDHB, PLEKHB2, PHC2, UTP20, HAX1, PIK3C3, AGO2, ATF1, PKP2, CCR5, SUV39H1, ASF1A, LRFN1, PPL, CDKN2AIP, ATP5PO, TMEM101, CCDC107, LAMA3, TCHP, CCDC43, STX6, RAB11FIP5,
PFDN5, MCRS1, CREBZF, ACTMAP, H2AC20, TUBGCP4, TANC1, C11orf24, STEAP3, SAV1, RPL10, TTC7B, PIM1, LINC02693, RNF114, IQCE, SLC35F5, CTDSP1, ELL2, NABP2, RTL8C, MED10, CTDNEP1, TNPO3, POFUT1,
PPTC7, KCNH3, POSTN, DSC2, TBL1XR1, DCTN1, SLC39A9, IQSEC2, FREM2, GFPT1, PDHX, PCDH18, DELE1, AUP1, SIK3, TMEM25, SPART, MORC2, LIMK1, BOP1, DCK, CIRBP, ACTA1, ERN1, PFN2,
TNC, SLC39A14, GBA2, RO60, GPRC5A, WDR81, NDC80, MMS22L, METTL8, EIF4E2, PHF3, IPO7, DKC1, ZC3HAV1L, SSBP3, CCDC124, ELFN2, MYBBP1A, DCAF8, HOXA10, CHMP3, SETD1A, TRIM32, ZBTB21, EFNA2,
ZC3H10, DROSHA, ARL2BP, TBCA, CLSTN1, CDC27, ATRAID, RNF26, RAP2B, POLR2A, WDR27, RHOV, QRICH1, TGFA, ZMYM2, NUPR1, RHBDD3, ACVR1B, SF3A1, PLEKHH1, LMX1B, KAT6B, CDK19, SYTL4, HID1,
DDX56, SRSF2, HSPA1L, PSMC5, ECE1, N4BP2L2, TLE5, PCBD1, GPAA1, ITGB4, FBXO28, HNRNPAB, TJAP1, GRIA3, GDF15, PIEZO1, SUMF2, CLK3, SAMD10, TFG, ZNF207, ILF2, ACIN1, PEX26, SLC38A12,
CAVIN1, DDOST, HTATIP2, P2RY2, RPS4X, NALF2, ZMIZ2, CEMIP2, RPS12, CEP85L, FGFR1OP2, CSNK2A3, LYAR, XPOT, FOXM1, BBOF1, ANP32E, ZSCAN30, NOC2L, TRIM14, NGDN, TIGD6, CBLL1, C19orf47, TM9SF3,
SYNPO, ISG20L2, C6orf136, LMO7, DDX39A, PDHB, ENAH, NUP62, GOLGA3, CCNB2, PLEC, PPWD1, EIF1, FHIP1B, SF3B3, CNPY2, TAPBP, TACR1, ATG5, VPS54, SLC25A25, TNFRSF10D, AHR, CCT8, TMEM100,
KRT80, NCSTN, EDF1, ARHGEF18, FBRS, GRAMD1B, IRX4, STRA6, IL6ST, ALDH3B1, TAB3, LONP1, YES1, SMARCC2, METTL3, NOPCHAP1, SP3, MYH14, BZW2, IVNS1ABP, PIK3R2, PEF1, TMUB2, MRM2, COX8A,
CHPF, PHTF2, SMARCD3, JARID2, SPINT1, NDOR1, PALS1, TNFSF9, TOMM6, CARS1, ZFYVE21, MMGT1, ZSCAN9, CDK10, JMJD6, PHACTR4, APPL1, FXR1, ZXDC, MATR3, LTBP4, CUEDC2, ST8SIA5, EXD3, ZBTB24,
NEDD8, SLC17A5, SLIRP, KIAA2013, AARS1, C7orf25, ZBTB38, DTNBP1, IGFBP5, LMAN2, PLXNA1, STYK1, CNOT6, HMGXB3, CSNK1A1, TMEM214, CASKIN2, NDUFB9, KCTD10, CYCS, DCXR, KLHDC4, PPP1R10, MEGF9, NAA30,
DCTN6, RNASEH2B, ANKLE2, SIMC1, NUP50, GGA3, ADNP2, CHD5, CTH, TPM4, ROBO3, LTBP3, TBC1D16, DNASE2, PAN3, MISO1, TLK1, SOX4, SOCS4, PTCD1, PHLDB2, NUDT3, CDC34, OXA1L, SUPT5H,
H4C16, WWC2, SDC4, ARK2N, HNRNPU, GPATCH8, RNF4, CPSF3, SLC6A8, POLR2H, TMEM8B, HM13, RBBP6, GSTO2, CCDC127, NPC1L1, PRPF38A, ILF3, EIF1AD, STX3, OLIG3, MED14, COTL1, RPUSD4, ZNF496,
GNG12, CAPRIN1, BAIAP2, TTN, S100A9, ISL2, ITGA3, DCBLD1, C8orf33, UBE3C, STK11, MYH15, PIP5K1C, PLXND1, CRIM1, INAVA, SRGAP3, AP3S2, LIMD1, BRAT1, EVI5, URB2, BCL7B, ANKRD36, RPS19,
EYA3, RPS29, RNASEL, NR4A1, VCF1, MMADHC, CCDC86, TCF7L1, NFYC, ARAF, JAG2, TET1, MTHFD2L, NXN, SLC35F6, PRDX2, EIF4A3, ANKEF1, MIEF2, STRADB, DIPK2A, CHD1, P2RY1, SZRD1, FOSL1,
WFS1, CDC42EP2, SMARCA5, RAB30, LRRC3, CTTNBP2, PMAIP1, NACC1, PRKX, UBQLN1, TNRC6A, KCTD1, KRABD1, H4C3, LOXL2, C9orf72, TGOLN2, CDCA3, DBF4B, APOBEC3C, SNX16, BPNT1, FADS1, PSMC3IP, SPTLC1,
ZMYM3, TNFAIP1, NR2C2, UCHL1, DCAF15, TBKBP1, NUP188, ITGA6, YARS2, TSEN54, KIF18B, FPGS, DNMT3B, PRKCSH, RNMT, ANXA5, RFX1, HS6ST1, RPN1, KRT19, VMA22, KRT8, ADAT2, KCTD15, TNK1,
FAM222A, TMEM87A, OAS1, ADA, C2CD3, CCNE2, NRBP1, PDE4A, RREB1, THAP2, AKT1, NCAPG, ITPKB, TGM2, FASN, JADE3, MTSS2, PAF1, THUMPD1, TCF4, WDR75, HMGA2, ZNF91, TMEM109, HIPK2,
CMTM7, SPACA7, ATL2, SLBP, LAMTOR5, KCNJ16, RPS6KA4, PSMC4, TSR1, MPP2, UBTF, DAB2, PARK7, BSG, DDAH2, GNL3L, SEL1L, ZBTB43, MRPL27, LAMA5, FIZ1, RSL24D1, VARS1, PTCH1, PCNX3,
ENY2, MEPCE, MBD3, FBXO9, MDC1, H2BC17, CYP26B1, NADK, TRAK1, RALY, PSMD12, TNRC6B, EIF3L, NDUFA6, UBA52, MTCL2, HELZ2, SYT17, ZC3H4, ZNF518B, CGGBP1, RTF2, MAF, PLIN3, HLCS,
EFNA4, SFPQ, GPC1, ZIC3, HNRNPL, ITPRIPL2, ASB3, HIPK1, ZNF236, WWP2, DFFA, SDE2, ERBIN, POLR2C, FYTTD1, PLK1, STOML1, NONO, SEL1L2, ZNFX1, PGAP2, SETX, ABCC5, KCNH8, MPI,
DDX24, MAGOH, PNKD, PHLDB1, GPD2, VGLL4, USP30, HIST1H3C, PLD5, RPS3, FBXW2, CHST3, BUD31, CEP85, E2F3, PIDD1, PGM1, QDPR, LOC112694756, IFI30, SPIN3, MYL12B, ATP6V1E1, LIG1, HSP90AB1,
ENSG00000250644, MPHOSPH10, KLF16, SLC25A44, RBM33, OTUD7B, SPAG5, SERPINB5, CENPL, SRRM1, EGFR, RBM27, RAP1A, POGZ, STAG2, RITA1, GRK3, KMT2B, ERGIC3, TRIM36, CCNL1, JMY, AEN, KDM3B, DHX15,
ZSCAN26, PGM2, RPS5, UGDH, LGALS1, WDR6, CSNK1G1, GPAM, PCBP2, RNPEPL1, HUS1, SLC9A1, EDC4, CASP2, SAFB2, LIN54, RAB3D, GTF3C4, TMCO1, CTBP1, IQSEC1, GRPEL1, SIM2, ATF7, GOT1,
SP100, LAMA4, LEPROTL1, UBE2I, ING3, HDGF, VIRMA, SEL1L3, XYLT2, PNPLA8, RNF121, B4GALT2, NDUFS2, PEAK1, EDEM3, SORL1, FYRD1, CARMIL1, SERINC5, RNF8, FCHO1, IGFBP4, ZNF318, RASA2, BBX,
TP53INP2, NFIB, DDX3X, ZC3H15, AP1B1, CDC73, SMAP1, SENP3, NET1, PHF20, SSRP1, FTSJ3, PTTG1IP, PLPPR1, REST, MRPS12, SH3BP4, ARFGAP1, LPAR2, ACAT2, KIF2C, DUSP16, ALDH1A3, CTSA, BAG1,
NTN1, ARRB1, ABCF2, ZNF646, EXOSC9, RACK1, SEC14L1, ZNF777, PRDM1, MAPKAP1, KIFC1, ALKBH1, CKAP2L, PIP5K1A, ZYX, MAFF, IL16, APH1A, STK24, USP40, ARHGEF5, RRAS, THAP6, C1orf52, PIGA,
CHMP1A, CCDC77, STK17A, CYP1B1, GBA1, RASSF1, LGALS3BP, PDCL, PCSK6, MGAT2, ZNF341, INO80E, APCDD1, SNRNP70, HAS2, ZGRF1, PLEKHM1, GLO1, ZFPL1, TMF1, PPP1R26, SLC25A33, PRPF3, SMARCD2, ESPL1,
SKI, SH3GL1, SLC30A7, UBXN1, OSBPL10, PITPNC1, DNMBP, SSR3, POC1B-GALNT4, BMP1, CLDN4, ZFP1, SMC4, ENSG00000285304, PIAS1, RBFOX2, HPS4, DHX34, CD81, MAP6, FERRY3, NCOA6, RWDD1, ARF6, PITPNM3,
SASS6, SPRED1, SMCHD1, MSI2, TADA2B, RAB3B, PTPRG, LBR, SMC1A, TINAGL1, SQSTM1, TNPO2, ZFX, SLC39A6, TCERG1, PEX19, COASY, DEDD, CRAMP1, MSX1, DLL1, TAF5L, PPP2R5B, CCND3, TENT5B,
ENSG00000267748, NELFB, TRAPPC14, MRPS15, ARFGAP2, ABTB1, ZMIZ1, SPTLC2, ILK, RABL6, ADIPOR2, ELK3, HIST1H3B, RBM47, ESD, TJP2, G6PD, MAL2, ATL3, SEC31A, WDR82, PRMT2IP, GANAB, FBXO34, HSPG2,
VPS26B, CEP78, PELI1, YTHDF1, P3H3, CRCP, PPOX, TGFB1, COX4I1, CRTAP, GPSM1, NECTIN1, COL7A1, SIX4, SON, AURKAIP1, NDUFS1, SLC7A9, NEK9, BCL9, FST, CD55, KLHL14, GCFC2, CACNB3,
PKN2, UQCR11, PSMF1, KISS1, H2AC15, DOC2B, TBX3, RAB11B, PPP1R15A, ID3, FASTKD5, BIRC6, KHSRP, MDM4, TCP1, RBBP5, YOD1, TLCD3A, SARAF, PAGR1, GTSF1, ALG11, RAC3, TMCC3, RDX,
HIRA, ABCC3, KCTD2, KLHDC8B, AFG3L2, BAHD1, APP, TOR1AIP2, MISP

Targets supported by PAR-CLIP, Western Blot, qCLASH (1):
- CDH1 (cadherin 1)

Targets supported by PAR-CLIP, qCLASH (26):
BCL7A, BTG2, CHP1, CIC, CTC1, DIS3, DOT1L, EIF4B, EIF4G1, GNS, IGFBP3, LRRC1, LRRK1, MT-ND4, NUCKS1, NUDT4, NUP43, PDE8A, RIF1, RPLP0, RUSC1, SHMT2, TKT, TRIAP1, ZFP36,
ZNF142

Targets supported by qCLASH (35):
- SETMAR (SET and mariner transposase domain methyltransferase)
- PKDCC (protein kinase domain containing, cytoplasmic)
- ABCB8 (ATP binding cassette subfamily B member 8)
- TRAPPC13 (trafficking protein particle complex subunit 13)
- GPC3 (glypican 3)
- PSMD5 (proteasome 26S subunit, non-ATPase 5)
- PLA2G12A (phospholipase A2 group XIIA)
- ENTPD7 (ectonucleoside triphosphate diphosphohydrolase 7)
- MT-ND4L (mitochondrially encoded NADH 4L dehydrogenase)
- EDEM1 (ER degradation enhancing alpha-mannosidase like protein 1)
- RAB40B (RAB40B, member RAS oncogene family)
- POLE3 (DNA polymerase epsilon 3, accessory subunit)
- BAMBI (BMP and activin membrane bound inhibitor)
- SART3 (spliceosome associated factor 3, U4/U6 recycling protein)
- ZNF354B (zinc finger protein 354B)
- ZNF302 (zinc finger protein 302)
- MT-ATP6 (mitochondrially encoded ATP synthase 6)
- SRMS (src-related kinase lacking C-terminal regulatory tyrosine and N-terminal myristylation sites)
- MT-CO1 (mitochondrially encoded cytochrome c oxidase I)
- SGPP2 (sphingosine-1-phosphate phosphatase 2)
- TUBA4B (tubulin alpha 4b)
- CCDC50 (coiled-coil domain containing 50)
- KLF6 (KLF transcription factor 6)
- SLC15A2 (solute carrier family 15 member 2)
- LGALS4 (galectin 4)
- ALDH9A1 (aldehyde dehydrogenase 9 family member A1)
- MT-ND5 (mitochondrially encoded NADH dehydrogenase 5)
- BACE2 (beta-secretase 2)
- SERBP1 (SERPINE1 mRNA binding protein 1)
- STX12 (syntaxin 12)
- RHPN2 (rhophilin Rho GTPase binding protein 2)
- CNEP1R1 (CTD nuclear envelope phosphatase 1 regulatory subunit 1)
- HTR1B (5-hydroxytryptamine receptor 1B)
- VPS16 (VPS16 core subunit of CORVET and HOPS complexes)
- WDFY1 (WD repeat and FYVE domain containing 1)

microRNA: hsa-miR-96-5p
